Organism: Homo sapiens
Source: Harmonizome dataset CCLE Cell Line Gene Expression Profiles
Set type: cell line
Association: gene-cell line associations by differential expression of gene across cell lines
Measurement: gene expression by microarray

High expression (284):
COLEC11, UBE3B, ALLC, FBXO8, CYGB, IL13RA2, DACT3, C7, NHEG1, ASIC2, CNIH3, SPO11, PLXNA2, CLCN3, OR2W1, POPDC2, RGS5, C6, LOC100506354, HIF3A, LECT2, HMCN2, DOK4, VIP, MYH15,
LOC284950, PTN, NDUFAF8, SFSWAP, PHKG1, GPBAR1, FBXL21P, MAB21L2, GAR1, ANTXR2, ATOH8, OR2J3, CACNA2D1, UNC5C, SPRY1, OR11A1, RTL5, PRDM14, PKIA, RPL38, CRABP1, SYT9, LINC02905, NPY, PPP1R2C,
SNAI1, RGL1, NEUROG2, CCDC184, RBMY3AP, EMILIN1, LRRC4C, FGF14-IT1, OST4, SLC25A44, PRDM8, SMAD6, TMEM237, FARS2, ATXN7L3, TBX18, RET, COL6A6, DEFB127, SPATA25, SEPTIN7, GNG8, EIF2B1, NAT9, ZNF26,
NPR1, PCDHGA11, TRIM67, HGF, PSME3, SULT1B1, TMTC4, MUC15, BRINP3, PTGIR, RIT2, CPT1C, NBEA, PYY2, HSD11B1L, CTAG2, SFXN3, IQCF3, RPTOR, RNF150, TOR1AIP2, ADAMTS9, GATA4, HCN1, GCG,
DBH-AS1, TMEM108, LGR5, GPS1, CNTNAP5, PRCD, SERPINB11, ZNF467, HAND2, ZNF324B, HAND2-AS1, MRPS7, GRIN3B, NEK1, MRPL53, AADAT, MAB21L1, OLIG3, SPEM2, PRSS12, LHX8, ENDOV, GAS1, ST6GALNAC3, EXTL2,
C19orf53, LRRN4, MLLT1, PCGF1, NEDD8, TWNK, SAP30BP, IL11RA, TLX2, YAE1, EMC4, EXOC7, PHYHIPL, TAS2R7, PFDN2, ARFIP1, LZTS2, CEP44, INTS12, CHRNA3, LINC00309, SACS-AS1, IFT57, KRTAP13-1, GLI2,
CCDC137, PHOX2B, C11orf42, CRH, RSPO4, DIABLO, ADAMTS9-AS1, FTSJ3, LRTM3, CFAP97D1, FBXL19, MVK, NPY2R, SLC4A8, KCTD12, EML6, PHOX2A, SH3GL1P2, ASB6, ZNF804A, SMAD1, MRPS23, GATB, PSMC5, GLI4,
TRIM24, BEGAIN, TMEM72-AS1, COQ5, SMYD2, PLN, PCOLCE, TBX2, SLC5A7, PTPRN, NSG1, TRPM5, FAM222A, TRIM46, HTR2B, FAM124A, THBS4, LGI1, DDX5, DCTD, CSNK1G2-AS1, PTH, RGS2, RPS6KC1, APLNR,
LOC51145, ASS1, KRTAP9-9, SLC26A11, LOC100131691, LOC100506289, HOXD8, ZSWIM2, TRIO, FAM162B, MYL6B, PRPH, ITGA8, BSN-DT, DNAH10, BMX, ZNF827, USP26, LYPD6, TMEM196, SSR2, LOC284395, PAQR6, TYRP1, SLC27A3,
CTNNA3, SYT4, B4GALT6, ATP6V1G3, SNRPD2, LOC400654, CHRNB4, FAM241A, SLC27A6, INSM2, WDR87, KCNAB1, UNC5B, SHD, NDNF, S100A3, HTR1E, ZNF423, SYNPO2, RORB, GSTA3, LOC389332, ATAT1, LOC283731, ANKRD40,
GPR52, GP5, UQCRQ, LMX1A, LAMTOR2, LYPLA2, ELMOD2, HAND1, RD3, KLLN, LOC653160, SNF8, DDX55, MMAB, NTRK1, PCDHB6, ARHGAP22, DNM3OS, EXOSC4, SLC6A2, SLC25A34, ADGRL2, LY6S-AS1, EMCN, HEATR1,
MYL3, ATP6V0A2, HPGDS, KIAA1549, HPCAL1, RPAP1, VGF, SV2A, PCDHB17P

Low expression (144):
- CHCHD7 (coiled-coil-helix-coiled-coil-helix domain containing 7)
- BKGD (beta-keto-L-gulonate decarboxylase)
- LINC00029 (long independently transcribed non-coding RNA 29)
- HLA-F-AS1 (HLA-F antisense RNA 1)
- HOXB3 (homeobox B3)
- NLK (nemo like kinase)
- HPN (hepsin)
- BEST4 (bestrophin 4)
- AGPAT3 (1-acylglycerol-3-phosphate O-acyltransferase 3)
- AGPAT2 (1-acylglycerol-3-phosphate O-acyltransferase 2)
- NEK4 (NIMA related kinase 4)
- SHPK (sedoheptulokinase)
- NGLY1 (N-glycanase 1)
- ACTN3 (actinin alpha 3)
- CEBPG (CCAAT enhancer binding protein gamma)
- CDYL (chromodomain Y like)
- SERAC1 (serine active site containing 1)
- ADPRHL1 (ADP-ribosylhydrolase like 1)
- RASSF7 (Ras association domain family member 7)
- USP22 (ubiquitin specific peptidase 22)
- MTHFD1L (methylenetetrahydrofolate dehydrogenase (NADP+ dependent) 1 like)
- GGTA1P
- DEFB1 (defensin beta 1)
- PAGE1 (PAGE family member 1)
- NLRP4 (NLR family pyrin domain containing 4)
- CRYGN (crystallin gamma N)
- MYH4 (myosin heavy chain 4)
- COX6A2 (cytochrome c oxidase subunit 6A2)
- PEX3 (peroxisomal biogenesis factor 3)
- ATP11A (ATPase phospholipid transporting 11A)
- POC1A (POC1 centriolar protein A)
- PLB1 (phospholipase B1)
- CEP57 (centrosomal protein 57)
- NGB (neuroglobin)
- TRAK1 (trafficking kinesin protein 1)
- ANKRD49 (ankyrin repeat domain 49)
- FDX1 (ferredoxin 1)
- TBC1D26 (TBC1 domain family member 26)
- C22orf23 (chromosome 22 open reading frame 23)
- CD2 (CD2 molecule)
- RNF169 (ring finger protein 169)
- PARP10 (poly(ADP-ribose) polymerase family member 10)
- TEKT5 (tektin 5)
- ATG16L2 (autophagy related 16 like 2)
- KIF12 (kinesin family member 12)
- TMEM135 (transmembrane protein 135)
- SIK2 (salt inducible kinase 2)
- MYH7 (myosin heavy chain 7)
- PPY2P (pancreatic polypeptide 2, pseudogene)
- SPRR3 (small proline rich protein 3)
- MIEF2 (mitochondrial elongation factor 2)
- XRRA1 (X-ray radiation resistance associated 1)
- TUBA3C (tubulin alpha 3c)
- POLD3 (DNA polymerase delta 3, accessory subunit)
- GJD3 (gap junction protein delta 3)
- SUZ12 (SUZ12 polycomb repressive complex 2 subunit)
- TAB1 (TGF-beta activated kinase 1 (MAP3K7) binding protein 1)
- BPIFB2 (BPI fold containing family B member 2)
- PAPPA2 (pappalysin 2)
- ZXDB (zinc finger X-linked duplicated B)
- ADGRG4 (adhesion G protein-coupled receptor G4)
- CAPN7 (calpain 7)
- WDR31 (WD repeat domain 31)
- LRRFIP2 (LRR binding FLII interacting protein 2)
- SOD2 (superoxide dismutase 2)
- CBX7 (chromobox 7)
- CIMAP1B (ciliary microtubule associated protein 1B)
- SLMAP (sarcolemma associated protein)
- TRAV8-3 (T cell receptor alpha variable 8-3)
- DIPK2A (divergent protein kinase domain 2A)
- SREBF1 (sterol regulatory element binding transcription factor 1)
- MRE11 (MRE11 double strand break repair nuclease)
- SPMIP9 (sperm microtubule inner protein 9)
- CABLES2 (Cdk5 and Abl enzyme substrate 2)
- IL22RA1 (interleukin 22 receptor subunit alpha 1)
- OXER1 (oxoeicosanoid receptor 1)
- BLTP2 (bridge-like lipid transfer protein family member 2)
- TAB2 (TGF-beta activated kinase 1 (MAP3K7) binding protein 2)
- FANCA (FA complementation group A)
- YBX3 (Y-box binding protein 3)
- CEP43 (centrosomal protein 43)
- HOXB9 (homeobox B9)
- CHST7 (carbohydrate sulfotransferase 7)
- SIAH3 (siah E3 ubiquitin protein ligase family member 3)
- STK32A (serine/threonine kinase 32A)
- ARFGAP3 (ARF GTPase activating protein 3)
- TNFSF11 (TNF superfamily member 11)
- RAB25 (RAB25, member RAS oncogene family)
- PHGDH (phosphoglycerate dehydrogenase)
- TBC1D5 (TBC1 domain family member 5)
- ZBTB21 (zinc finger and BTB domain containing 21)
- CACNA1I (calcium voltage-gated channel subunit alpha1 I)
- SLC7A5 (solute carrier family 7 member 5)
- HINFP (histone H4 transcription factor)
- LIN28A (lin-28 RNA binding posttranscriptional regulator A)
- GPD1 (glycerol-3-phosphate dehydrogenase 1)
- RHOT1 (ras homolog family member T1)
- FAM186A (family with sequence similarity 186 member A)
- STX7 (syntaxin 7)
- RILP (Rab interacting lysosomal protein)
- SESN1 (sestrin 1)
- SLC29A2 (solute carrier family 29 member 2)
- RGL4 (ral guanine nucleotide dissociation stimulator like 4)
- CNNM3 (cyclin and CBS domain divalent metal cation transport mediator 3)
- SRPK3 (SRSF protein kinase 3)
- CDKN2B-AS1 (CDKN2B and CDKN2A antisense cis and trans regulatory RNA 1)
- TMEM61 (transmembrane protein 61)
- LRRC37B (leucine rich repeat containing 37B)
- TRAV25 (T cell receptor alpha variable 25)
- RTEL1-TNFRSF6B (RTEL1-TNFRSF6B readthrough (NMD candidate))
- MGC16025
- PDCD6IP (programmed cell death 6 interacting protein)
- GLS2 (glutaminase 2)
- IL37 (interleukin 37)
- MYO7A (myosin VIIA)
- RAB6A (RAB6A, member RAS oncogene family)
- TRAPPC2L (trafficking protein particle complex subunit 2L)
- KRABD1 (KRAB domain containing 1)
- KRTAP4-6 (keratin associated protein 4-6)
- METTL16 (methyltransferase 16, RNA N6-adenosine)
- DENND6A (DENN domain containing 6A)
- NOS2 (nitric oxide synthase 2)
- KRT77 (keratin 77)
- LYNX1 (Ly6/neurotoxin 1)
- FBXO31 (F-box protein 31)
- ADAMTS8 (ADAM metallopeptidase with thrombospondin type 1 motif 8)
- SORT1 (sortilin 1)
- CCL24 (C-C motif chemokine ligand 24)
- CBR3-AS1 (CBR3 antisense RNA 1)
- ERMARD (ER membrane associated RNA degradation)
- TANGO2 (transport and golgi organization 2 homolog)
- GCGR (glucagon receptor)
- SPINK13 (serine peptidase inhibitor Kazal type 13)
- PCDHA5 (protocadherin alpha 5)
- PCF11 (PCF11 cleavage and polyadenylation factor subunit)
- SEPTIN1 (septin 1)
- LOC100129617 (uncharacterized LOC100129617)
- NAA80 (N-alpha-acetyltransferase 80, NatH catalytic subunit)
- SACM1L (SAC1 like phosphatidylinositide phosphatase)
- TDRD6 (tudor domain containing 6)
- HACL1 (2-hydroxyacyl-CoA lyase 1)
- C22orf42 (chromosome 22 open reading frame 42)
- HDAC10 (histone deacetylase 10)
- GGTLC1 (gamma-glutamyltransferase light chain 1)

Gene list: SKNAS
